Disease: stomach cancer
Species: Danio rerio
Database: Alliance of Genome Resources disease annotations
Description: A gastrointestinal system cancer that is located in the stomach.
Identifier: DOID:10534
Synonyms: cancer of stomach; gastric cancer; gastric cancers; stomach cancers
Parent terms: is a gastrointestinal system cancer; is a Stomach Neoplasms
Child terms with annotated genes: diffuse gastric cancer (3); cardia cancer (2); stomach carcinoma (118)
Evidence codes: IEA electronic annotation

Associated genes (243):
- abl1: marker via orthology, IEA based on ABL1 (Hsa)
- ace: implicated via orthology, IEA based on ACE (Hsa)
- acvr1ba: marker via orthology, IEA based on ACVR1B (Hsa) | implicated via orthology, IEA based on ACVR1B (Hsa)
- acvr1bb: marker via orthology, IEA based on ACVR1B (Hsa) | implicated via orthology, IEA based on ACVR1B (Hsa)
- ada: marker via orthology, IEA based on ADA (Hsa)
- adar: marker via orthology, IEA based on ADAR (Hsa)
- adgrb1a: marker via orthology, IEA based on ADGRB1 (Hsa)
- adgrb1b (adhesion G protein-coupled receptor B1b): marker via orthology, IEA based on ADGRB1 (Hsa)
- adma: marker via orthology, IEA based on ADM (Hsa)
- admb: marker via orthology, IEA based on ADM (Hsa)
- akr1b1.1: marker via orthology, IEA based on AKR1B1 (Hsa)
- akr1b1.2: marker via orthology, IEA based on AKR1B1 (Hsa)
- anxa1a: marker via orthology, IEA based on Anxa1 (Rno)
- anxa1b: marker via orthology, IEA based on Anxa1 (Rno)
- anxa1c: marker via orthology, IEA based on Anxa1 (Rno)
- anxa1d: marker via orthology, IEA based on Anxa1 (Rno)
- apc: implicated via orthology, IEA based on APC (Hsa)
- arid1aa: marker via orthology, IEA based on ARID1A (Hsa) | implicated via orthology, IEA based on ARID1A (Hsa)
- arid1ab: implicated via orthology, IEA based on ARID1A (Hsa) | marker via orthology, IEA based on ARID1A (Hsa)
- arpc1b (actin related protein 2/3 complex, subunit 1B): marker via orthology, IEA based on ARPC1B (Hsa)
- aspm: marker via orthology, IEA based on ASPM (Hsa)
- atm: marker via orthology, IEA based on ATM (Hsa)
- bambia: marker via orthology, IEA based on BAMBI (Hsa)
- bambib: marker via orthology, IEA based on BAMBI (Hsa)
- barhl2: marker via orthology, IEA based on BARHL2 (Hsa)
- baxa: marker via orthology, IEA based on BAX (Hsa)
- baxb: marker via orthology, IEA based on BAX (Hsa)
- bcl2a: marker via orthology, IEA based on BCL2 (Hsa)
- bcl2b: marker via orthology, IEA based on BCL2 (Hsa)
- bcl2l1: marker via orthology, IEA based on BCL2L1 (Hsa)
- bcor: implicated via orthology, IEA based on BCOR (Hsa)
- bgna: marker via orthology, IEA based on BGN (Hsa)
- bgnb: marker via orthology, IEA based on BGN (Hsa)
- calr (calreticulin): marker via orthology, IEA based on CALR (Hsa)
- calr3a: marker via orthology, IEA based on CALR (Hsa)
- capn9: implicated via orthology, IEA based on CAPN9 (Hsa)
- casp10: implicated via orthology, IEA based on CASP10 (Hsa)
- casp3a: marker via orthology, IEA based on CASP3 (Hsa) | implicated via orthology, IEA based on CASP3 (Hsa)
- casp3b: marker via orthology, IEA based on CASP3 (Hsa) | implicated via orthology, IEA based on CASP3 (Hsa)
- casp9: marker via orthology, IEA based on CASP9 (Hsa)
- cbx7a: marker via orthology, IEA based on CBX7 (Hsa)
- cbx7b: marker via orthology, IEA based on CBX7 (Hsa)
- ccl35.1: marker via orthology, IEA based on CCL5 (Hsa)
- ccl35.2: marker via orthology, IEA based on CCL5 (Hsa)
- ccnd2a (cyclin D2, a): marker via orthology, IEA based on CCND2 (Hsa)
- ccnd2b: marker via orthology, IEA based on CCND2 (Hsa)
- cd8a: marker via orthology, IEA based on CD8A (Hsa)
- cdaa: marker via orthology, IEA based on CDA (Hsa)
- cdab: marker via orthology, IEA based on CDA (Hsa)
- cdh1: implicated via orthology, IEA based on CDH1 (Hsa)
- cdk12: marker via orthology, IEA based on CDK12 (Hsa)
- ces2a: marker via orthology, IEA based on CES1 (Hsa)
- chrna3: implicated via orthology, IEA based on CHRNA3 (Hsa)
- col6a3: marker via orthology, IEA based on COL6A3 (Hsa)
- csf1ra: marker via orthology, IEA based on CSF1R (Hsa)
- csf1rb: marker via orthology, IEA based on CSF1R (Hsa)
- ctnnb1: marker via orthology, IEA based on CTNNB1 (Hsa)
- ctnnb2: marker via orthology, IEA based on CTNNB1 (Hsa)
- cux1a: marker via orthology, IEA based on CUX1 (Hsa)
- cux1b: marker via orthology, IEA based on CUX1 (Hsa)
- cxcr4a: marker via orthology, IEA based on CXCR4 (Hsa)
- cxcr4b (C-X-C motif chemokine receptor 4b): marker via orthology, IEA based on CXCR4 (Hsa)
- cyp1a: implicated via orthology, IEA based on CYP1A1 (Hsa)
- cyp2y3: implicated via orthology, IEA based on CYP2E1 (Hsa)
- dab2ipa: marker via orthology, IEA based on DAB2IP (Hsa) | implicated via orthology, IEA based on DAB2IP (Hsa)
- dab2ipb: implicated via orthology, IEA based on DAB2IP (Hsa) | marker via orthology, IEA based on DAB2IP (Hsa)
- daxx: marker via orthology, IEA based on DAXX (Hsa)
- ddr2a: implicated via orthology, IEA based on DDR2 (Hsa)
- ddr2b: implicated via orthology, IEA based on DDR2 (Hsa)
- dicer1: marker via orthology, IEA based on DICER1 (Hsa)
- dnmt3aa: implicated via orthology, IEA based on DNMT3A (Hsa)
- dnmt3ab: implicated via orthology, IEA based on DNMT3A (Hsa)
- dock6 (dedicator of cytokinesis 6): marker via orthology, IEA based on DOCK6 (Hsa)
- dre-mir-152: marker via orthology, IEA based on MIR152 (Hsa)
- dre-mir-21-1 (microRNA 21-1): marker via orthology, IEA based on MIR21 (Hsa)
- dre-mir-21-2: marker via orthology, IEA based on MIR21 (Hsa)
- eef1e1: marker via orthology, IEA based on EEF1E1 (Hsa)
- eef2a.1: marker via orthology, IEA based on EEF2 (Hsa) | implicated via orthology, IEA based on EEF2 (Hsa)
- eef2a.2: marker via orthology, IEA based on EEF2 (Hsa) | implicated via orthology, IEA based on EEF2 (Hsa)
- eef2b: marker via orthology, IEA based on EEF2 (Hsa) | implicated via orthology, IEA based on EEF2 (Hsa)
- eef2l2: implicated via orthology, IEA based on EEF2 (Hsa) | marker via orthology, IEA based on EEF2 (Hsa)
- efnb1: marker via orthology, IEA based on EFNB1 (Hsa)
- efnb2a: marker via orthology, IEA based on EFNB2 (Hsa)
- efnb2b: marker via orthology, IEA based on EFNB2 (Hsa)
- emx2: implicated via orthology, IEA based on EMX2 (Hsa)
- enah: implicated via orthology, IEA based on ENAH (Hsa)
- erbb2: implicated via orthology, IEA based on ERBB2 (Hsa)
- ercc1: marker via orthology, IEA based on ERCC1 (Hsa) | implicated via orthology, IEA based on ERCC1 (Hsa)
- ercc2: implicated via orthology, IEA based on ERCC2 (Hsa)
- ercc5: implicated via orthology, IEA based on ERCC5 (Hsa)
- ercc6: implicated via orthology, IEA based on ERCC6 (Hsa)
- exosc3: marker via orthology, IEA based on EXOSC3 (Hsa)
- ezh2: marker via orthology, IEA based on EZH2 (Hsa) | implicated via orthology, IEA based on EZH2 (Hsa)
- fbxo11a: marker via orthology, IEA based on FBXO11 (Hsa)
- fbxo11b: marker via orthology, IEA based on FBXO11 (Hsa)
- fgfr2: implicated via orthology, IEA based on FGFR2 (Hsa) | marker via orthology, IEA based on FGFR2 (Hsa)
- fgfr4: implicated via orthology, IEA based on FGFR4 (Hsa)
- fosl1a: implicated via orthology, IEA based on FOSL1 (Hsa)
- fosl1b: implicated via orthology, IEA based on FOSL1 (Hsa)
- foxa1: marker via orthology, IEA based on FOXA1 (Hsa) | implicated via orthology, IEA based on FOXA1 (Hsa)
- foxm1: marker via orthology, IEA based on FOXM1 (Hsa)
- fubp1: marker via orthology, IEA based on FUBP1 (Hsa)
- gda: marker via orthology, IEA based on GDA (Hsa)
- gldc: marker via orthology, IEA based on GLDC (Hsa)
- gpx1a: implicated via orthology, IEA based on GPX1 (Hsa)
- gpx1b (glutathione peroxidase 1b): implicated via orthology, IEA based on GPX1 (Hsa)
- gpx3: implicated via orthology, IEA based on GPX3 (Hsa)
- gse1a: marker via orthology, IEA based on GSE1 (Hsa) | implicated via orthology, IEA based on GSE1 (Hsa)
- gse1b: marker via orthology, IEA based on GSE1 (Hsa) | implicated via orthology, IEA based on GSE1 (Hsa)
- gstm.1: implicated via orthology, IEA based on GSTM1 (Hsa)
- gstm.2: implicated via orthology, IEA based on GSTM1 (Hsa)
- gstt1a: implicated via orthology, IEA based on GSTT1 (Hsa)
- gstt1b: implicated via orthology, IEA based on GSTT1 (Hsa)
- hlfa: marker via orthology, IEA based on HLF (Hsa)
- hlfb: marker via orthology, IEA based on HLF (Hsa)
- htra1a: marker via orthology, IEA based on HTRA1 (Hsa)
- htra1b: marker via orthology, IEA based on HTRA1 (Hsa)
- htra2-10: marker via orthology, IEA based on HTRA2 (Hsa)
- htra2-14: marker via orthology, IEA based on HTRA2 (Hsa)
- htra2-3: marker via orthology, IEA based on HTRA2 (Hsa)
- htra2-4: marker via orthology, IEA based on HTRA2 (Hsa)
- htra2-6: marker via orthology, IEA based on HTRA2 (Hsa)
- htra2-7: marker via orthology, IEA based on HTRA2 (Hsa)
- idh2 (isocitrate dehydrogenase (NADP(+)) 2): marker via orthology, IEA based on IDH2 (Hsa)
- igfbp3: marker via orthology, IEA based on IGFBP3 (Hsa)
- il10: implicated via orthology, IEA based on IL10 (Hsa)
- il1b: implicated via orthology, IEA based on IL1B (Hsa) | marker via orthology, IEA based on IL1B (Hsa)
- il1fma (interleukin-1 family member A): implicated via orthology, IEA based on IL1RN (Hsa)
- il6: marker via orthology, IEA based on IL6 (Hsa)
- il6r: implicated via orthology, IEA based on IL6R (Hsa)
- il6st: implicated via orthology, IEA based on Il6st (Mmu)
- il7r: implicated via orthology, IEA based on IL7R (Hsa)
- irf1a: implicated via orthology, IEA based on IRF1 (Hsa)
- irf1b: implicated via orthology, IEA based on IRF1 (Hsa)
- jak1: implicated via orthology, IEA based on JAK1 (Hsa)
- jak2a: implicated via orthology, IEA based on JAK2 (Hsa) | marker via orthology, IEA based on JAK2 (Hsa)
- jak2b: implicated via orthology, IEA based on JAK2 (Hsa) | marker via orthology, IEA based on JAK2 (Hsa)
- kdm4b: implicated via orthology, IEA based on KDM4B (Hsa)
- kdm5c: marker via orthology, IEA based on KDM5C (Hsa)
- kdm6a: implicated via orthology, IEA based on KDM6A (Hsa)
- kdm6al: implicated via orthology, IEA based on KDM6A (Hsa)
- kdr: implicated via orthology, IEA based on KDR (Hsa)
- kif18a: marker via orthology, IEA based on KIF18A (Hsa)
- klf6a: implicated via orthology, IEA based on KLF6 (Hsa)
- klf6b: implicated via orthology, IEA based on KLF6 (Hsa)
- kmt2ca: implicated via orthology, IEA based on KMT2C (Hsa)
- kmt2cb: implicated via orthology, IEA based on KMT2C (Hsa)
- kmt2d: marker via orthology, IEA based on KMT2D (Hsa)
- kras: implicated via orthology, IEA based on KRAS (Hsa)
- lrp1ba: implicated via orthology, IEA based on LRP1B (Hsa)
- lrp1bb: implicated via orthology, IEA based on LRP1B (Hsa)
- lrrn1: marker via orthology, IEA based on LRRN1 (Hsa)
- lztr1 (leucine zipper like post translational regulator 1): marker via orthology, IEA based on LZTR1 (Hsa)
- map3k1: implicated via orthology, IEA based on MAP3K1 (Hsa)
- map3k8: implicated via orthology, IEA based on MAP3K8 (Hsa)
- map4k4: marker via orthology, IEA based on MAP4K4 (Hsa)
- mcl1a: marker via orthology, IEA based on MCL1 (Hsa)
- mcl1b: marker via orthology, IEA based on MCL1 (Hsa)
- mhc1laa: marker via orthology, IEA based on CD1D (Hsa)
- mhc1lba: marker via orthology, IEA based on CD1D (Hsa)
- mhc1lca: marker via orthology, IEA based on CD1D (Hsa)
- mhc1lea: marker via orthology, IEA based on CD1D (Hsa)
- mhc1lfa: marker via orthology, IEA based on CD1D (Hsa)
- mhc2daa: implicated via orthology, IEA based on HLA-DQA1 (Hsa)
- mhc2dga: implicated via orthology, IEA based on HLA-DQA1 (Hsa)
- mir146a: marker via orthology, IEA based on MIR146A (Hsa)
- mir193b: marker via orthology, IEA based on MIR193B (Hsa)
- mir223: marker via orthology, IEA based on MIR223 (Hsa)
- mir27b: marker via orthology, IEA based on MIR27B (Hsa) | implicated via orthology, IEA based on MIR27B (Hsa)
- mki67: marker via orthology, IEA based on MKI67 (Hsa)
- mmp9: marker via orthology, IEA based on MMP9 (Hsa)
- mt-co2: marker via orthology, IEA based on MT-CO2 (Hsa)
- mthfr: implicated via orthology, IEA based on MTHFR (Hsa)
- mutyh: implicated via orthology, IEA based on MUTYH (Hsa)
- nbeaa: marker via orthology, IEA based on NBEA (Hsa)
- nbeab: marker via orthology, IEA based on NBEA (Hsa)
- ncoa2: marker via orthology, IEA based on NCOA2 (Hsa)
- ndc80: marker via orthology, IEA based on NDC80 (Hsa)
- nfkb1: marker via orthology, IEA based on NFKB1 (Hsa)
- nuf2: marker via orthology, IEA based on NUF2 (Hsa)
- parp1: marker via orthology, IEA based on PARP1 (Hsa)
- pcna: marker via orthology, IEA based on PCNA (Hsa)
- pik3ca: implicated via orthology, IEA based on PIK3CA (Hsa) | marker via orthology, IEA based on PIK3CA (Hsa)
- pofut4: implicated via orthology, IEA based on POFUT4 (Hsa) | marker via orthology, IEA based on POFUT4 (Hsa)
- pot1: marker via orthology, IEA based on POT1 (Hsa)
- ppp1r14aa: marker via orthology, IEA based on PPP1R14A (Hsa)
- ppp1r14ab: marker via orthology, IEA based on PPP1R14A (Hsa)
- ptch1: implicated via orthology, IEA based on PTCH1 (Hsa) | marker via orthology, IEA based on PTCH1 (Hsa)
- ptena: marker via orthology, IEA based on PTEN (Hsa)
- ptenb (phosphatase and tensin homolog B): marker via orthology, IEA based on PTEN (Hsa)
- ptpn11a: implicated via orthology, IEA based on PTPN11 (Hsa)
- ptpn11b: implicated via orthology, IEA based on PTPN11 (Hsa)
- rac1a: marker via orthology, IEA based on RAC1 (Hsa)
- rac1b: marker via orthology, IEA based on RAC1 (Hsa)
- rgn: marker via orthology, IEA based on RGN (Hsa)
- rictora: marker via orthology, IEA based on RICTOR (Hsa)
- rictorb: marker via orthology, IEA based on RICTOR (Hsa)
- runx1: marker via orthology, IEA based on RUNX1 (Hsa)
- runx3: marker via orthology, IEA based on RUNX3 (Hsa)
- setd2: marker via orthology, IEA based on SETD2 (Hsa)
- sgce: marker via orthology, IEA based on SGCE (Hsa)
- shha: marker via orthology, IEA based on SHH (Hsa)
- shhb: marker via orthology, IEA based on SHH (Hsa)
- si:busm1-194e12.8: implicated via orthology, IEA based on HLA-DQA1 (Hsa)
- si:busm1-sl7.7: marker via orthology, IEA based on HTRA2 (Hsa)
- si:ch211-241b2.5: marker via orthology, IEA based on CD274 (Hsa)
- si:dkey-10b15.8: marker via orthology, IEA based on HTRA2 (Hsa)
- si:dkey-30c15.12: implicated via orthology, IEA based on CDH1 (Hsa)
- si:zfos-411a11.2 (si:zfos-411a11.2): implicated via orthology, IEA based on CYP2E1 (Hsa)
- slc7a5: marker via orthology, IEA based on SLC7A5 (Hsa)
- smo (smoothened, frizzled class receptor): marker via orthology, IEA based on SMO (Hsa)
- sod2: implicated via orthology, IEA based on SOD2 (Hsa)
- spop: marker via orthology, IEA based on SPOP (Hsa)
- src: marker via orthology, IEA based on SRC (Hsa)
- srsf1a: marker via orthology, IEA based on SRSF1 (Hsa)
- srsf1b: marker via orthology, IEA based on SRSF1 (Hsa)
- stat3: marker via orthology, IEA based on STAT3 (Hsa)
- stim1a: marker via orthology, IEA based on STIM1 (Hsa)
- stim1b: marker via orthology, IEA based on STIM1 (Hsa)
- sult1st4: implicated via orthology, IEA based on SULT1A1 (Hsa)
- syt13: marker via orthology, IEA based on SYT13 (Hsa)
- tbx3a: marker via orthology, IEA based on TBX3 (Hsa)
- tbx3b: marker via orthology, IEA based on TBX3 (Hsa)
- tep1 (telomerase-associated protein 1): implicated via orthology, IEA based on TEP1 (Hsa)
- terf1: marker via orthology, IEA based on TERF1 (Hsa)
- tert: marker via orthology, IEA based on TERT (Hsa)
- tet2: marker via orthology, IEA based on TET2 (Hsa) | implicated via orthology, IEA based on TET2 (Hsa)
- tlr2: implicated via orthology, IEA based on TLR2 (Hsa)
- tlr4ba: implicated via orthology, IEA based on TLR4 (Hsa)
- tmem260: implicated via orthology, IEA based on TMEM260 (Hsa)
- tnfrsf11a: marker via orthology, IEA based on TNFRSF11A (Hsa)
- tp53: implicated via orthology, IEA based on TP53 (Hsa)
- tp73: marker via orthology, IEA based on TP73 (Hsa)
- trpc1: marker via orthology, IEA based on TRPC1 (Hsa)
- ttr: marker via orthology, IEA based on TTR (Hsa)
- txnipa: marker via orthology, IEA based on Txnip (Rno)
- ubr5: marker via orthology, IEA based on UBR5 (Hsa)
- xpo1a: marker via orthology, IEA based on XPO1 (Hsa)
- xpo1b: marker via orthology, IEA based on XPO1 (Hsa)
- xrcc1: implicated via orthology, IEA based on XRCC1 (Hsa)
- zfp91 (ZFP91 zinc finger protein, atypical E3 ubiquitin ligase): implicated via orthology, IEA based on ZFP91 (Hsa)
- zgc:103586 (zgc:103586): marker via orthology, IEA based on CDA (Hsa)
- zgc:123107: implicated via orthology, IEA based on HLA-DQA1 (Hsa)

Further genes annotated to more specific terms (79):
- alx4a (ALX homeobox 4a)
- alx4b (ALX homeobox 4b)
- apoc1 (apolipoprotein C1)
- atp6v1c1a (ATPase H+ transporting V1 subunit C1a)
- atp6v1c1b (ATPase H+ transporting V1 subunit C1b)
- bcl2l10 (BCL2 like 10)
- birc5a (baculoviral IAP repeat containing 5a)
- cat (catalase)
- cblb (Cbl proto-oncogene B, E3 ubiquitin protein ligase)
- cd44a (CD44 molecule (IN blood group) a)
- cd44b (CD44 molecule (IN blood group) b)
- cdkn1a (cyclin dependent kinase inhibitor 1A)
- cxcl8a (C-X-C motif chemokine ligand 8a)
- cxcl8b.1 (C-X-C motif chemokine ligand 8b, tandem duplicate 1)
- cxcl8b.3 (C-X-C motif chemokine ligand 8b, tandem duplicate 3)
- dnmt3ba (DNA methyltransferase 3 beta, duplicate a)
- dnmt3bb.1 (DNA methyltransferase 3 beta, tandem duplicate b.1)
- dnmt3bb.2 (DNA methyltransferase 3 beta, tandem duplicate b.2)
- dnmt3bb.3 (DNA methyltransferase beta, tandem duplicate b.3)
- erbb3a (erb-b2 receptor tyrosine kinase 3a)
- erbb3b (erb-b2 receptor tyrosine kinase 3b)
- erbb4a (erb-b2 receptor tyrosine kinase 4a)
- erbb4b (erb-b2 receptor tyrosine kinase 4b)
- gli1 (GLI family zinc finger 1)
- gpx4a (glutathione peroxidase 4a)
- gpx4b (glutathione peroxidase 4b)
- grb7 (growth factor receptor bound protein 7)
- hnrnpa0a (heterogeneous nuclear ribonucleoprotein A0a)
- hnrnpa0b (heterogeneous nuclear ribonucleoprotein A0b)
- hnrnpa0l (heterogeneous nuclear ribonucleoprotein A0, like)
- itgb1a (integrin subunit beta 1a)
- itgb1b (integrin subunit beta 1b)
- itgb1b.1 (integrin, beta 1b.1)
- itgb1b.2 (integrin, beta 1b.2)
- itgb3a (integrin subunit beta 3a)
- itgb3b (integrin subunit beta 3b)
- itgb5 (integrin subunit beta 5)
- itgb6 (integrin subunit beta 6)
- kdm4aa (lysine demethylase 4A a)
- kdm4ab (lysine demethylase 4A b)
- kdm4c (lysine demethylase 4C)
- kdm5a (lysine demethylase 5A)
- letmd1 (LETM1 domain containing 1)
- map2k4a (mitogen-activated protein kinase kinase 4a)
- map2k4b (mitogen-activated protein kinase kinase 4b)
- mapk14a (mitogen-activated protein kinase 14a)
- mapk14b (mitogen-activated protein kinase 14b)
- mdc1 (mediator of DNA damage checkpoint 1)
- mhc1uba (major histocompatibility complex class I UBA)
- mhc1uma (major histocompatibility complex class I UMA)
- mhc1zba (major histocompatibility complex class I ZBA)
- mhc1zca (major histocompatibility complex class I ZCA)
- mhc1zda (major histocompatibility complex class I ZDA)
- mhc1zea (major histocompatibility complex class I ZEA)
- mhc1zfa (major histocompatibility complex class I ZFA)
- mhc1zja (major histocompatibility complex class I ZJA)
- mmp2 (matrix metallopeptidase 2)
- mre11a (MRE11 homolog A, double strand break repair nuclease)
- plce1 (phospholipase C, epsilon 1)
- pmepa1 (prostate transmembrane protein, androgen induced 1)
- ptpn13 (protein tyrosine phosphatase non-receptor type 13)
- ptpra (protein tyrosine phosphatase receptor type A)
- ptprz1a (protein tyrosine phosphatase receptor type Z1a)
- ptprz1b (protein tyrosine phosphatase receptor type Z1b)
- rnaset2 (ribonuclease T2)
- rtel1 (regulator of telomere elongation helicase 1)
- si:ch73-383l1.1 (si:ch73-383l1.1)
- slc3a2a (solute carrier family 3 member 2a)
- slc3a2b (solute carrier family 3 member 2b)
- sparc (secreted protein, acidic, cysteine-rich (osteonectin))
- spint1a (serine peptidase inhibitor, Kunitz type 1 a)
- spint1b (serine peptidase inhibitor, Kunitz type 1 b)
- stat1a (signal transducer and activator of transcription 1a)
- stat1b (signal transducer and activator of transcription 1b)
- stat5a (signal transducer and activator of transcription 5a)
- stat5b (signal transducer and activator of transcription 5b)
- stat6 (signal transducer and activator of transcription 6, interleukin-4 induced)
- tnfaip3 (tumor necrosis factor, alpha-induced protein 3)
- zgc:158423 (zgc:158423)
